microRNA set: regulation of DNA-binding transcription factor activity
Species: Mus musculus
Database: miEAA, miRPathDB GO Biological process mature

microRNAs (5):
- mmu-miR-206-3p
- mmu-miR-222-3p
- mmu-miR-2861
- mmu-miR-3078-5p
- mmu-miR-503-5p
